# Bullet vertebral body

Organism: Homo sapiens
Source: Enrichr library DisGeNET
Set type: genes associated with a disease
Resource: https://www.disgenet.org

Genes (22):
ZMPSTE24, ABCC9, GALNS, SLC35D1, MATN3, FBN1, GLB1, COL2A1, NPR2, FN1, UBE3B, GNPTAB, B3GALT6, PCYT1A, SMARCAL1, IHH, COMP, ARSB, SBDS, KCNJ8, LMNA, POP1
